Organism: Homo sapiens
Source: ChEA3 tissue library, innate immunity
Content: genes co-expressed with the factor in samples of this tissue

Co-expressed genes (300):
MED21, DRC12, ZNF557, SULT2B1, MS4A10, ZNF493, H1-12P, RP3-449O17.1, IGHVII-23-1, ARHGAP15, FADS6, PIGP, ECT2L, PDE6A, AP4S1, ZNF574, YAF2, FBXO48, ADAMTSL2, DOC2GP, POLN, ZSCAN22, KIN, SLC14A1, RP11-401N16.2,
DELEC1, SULT1C5P, TARS2, MED15P9, FAM47E, RP11-791G16.2, AC005300.5, WHAMMP3, LSM8, MAST3, ASPA, ADAMTSL5, RP11-310N16.1, STPG1, AC005086.1, CMC1, PCSK7, PCBD2, KRT42P, GPR75, PNPLA4, DHRS1, TCEANC, RP11-755J8.1, ABHD1,
AL356289.1, ZCWPW2, APOBEC3C, RP11-44F14.1, ZNF429, SULT2A1, APOM, GYPE, RP11-38C17.1, CFAP107, NUP54, HNRNPA1P3, ZNF224, RP11-98J23.1, KIR3DX1, EPHA1, WDR5B, SFTPB, RAD51C, ZSWIM1, PPP5D1P, MTHFD2L, LRRC74B, LDB3, ANAPC10,
EFCAB5, PTPRVP, PCDHGA6, RP3-472M2.2, SMIM26, LBHD1, DMRTC2, TSLIG1, TMEM128, LYPLAL1, RP11-778D9.4, HSD17B2, PSPN, SACK1F, TPM3P9, AL136097.1, SPDYE3, ZNF66, RP11-102M11.1, MPIG6B, PRSS27, NDUFA7, ZC3H11D, RP11-6B6.3, RPS20P22,
MTMR8, RPA3, RP11-175P13.3, DNAJC30, HNF1B, LRRC2, CRYBB2P1, RP11-266L9.3, CABP5, GP2, RNF216P1, UBA52P7, ZNF552, SLC25A42, OXSM, MRPL57, DNAJB7, TERF1, LSM3, RP11-167N24.3, PLA2G2C, RPL13AP23, ZNHIT3, GLB1L3, ZNF157,
RP11-804F13.2, DNAJC19, EFCAB12, SLCO1A2, INO80C, ARHGAP8, BEND3P1, CCDC13, CH17-125A10.1, ERVW-1, ZNF570, AC004813.1, C16orf82, CCDC125, IGLV3-1, ARSG, CTD-2026D20.3, SPDYE11, ZNF200, AC105339.1, G6PC2, DUX4L19, SLC22A20P, IL12RB1, BEST3,
HMGN1P8, AC013470.8, POLR1D, BMS1P7, POLR2I, KIAA2012, IGLV3-12, SLC35D4, POM121L1P, HHLA2, TAMM41, TNR, DNAJC22, RP11-10O17.1, CTB-2L9.1, RP3-455H14.1, PGM5P4, ZNF774, RP11-358L22.2, WFDC12, KIF4CP, RPL17P37, AKR1B15, RP11-59H7.1, C8orf44,
RP11-73M18.11, LINS1, WDR70, ADCY10P1, PRSS2, AGGF1P10, TEX13D, TIPE1, RP11-640N20.1, RP11-652G5.2, RP11-451O13.1, MTCO1P56, XTBD1P2, RP11-348M3.6, OR4K2, RP11-552J9.1, CTD-3093B17.2, SPDYE9, ADCY10, RP11-363I22.3, TTC39C, SLC6A16, AKR1D1, PFN4, ZNF585B,
RP11-175B9.3, ZNF616, DYDC1, CMC2, CTC-505O3.1, PRSS1, TMEM92, ZNF490, PMP2, DRC8, LDHAL6A, TPH2, ELAPOR1, GUSBP2, EEF1B2P1, BCL6B, RP11-212P7.1, ERAL1, PRDM12, ZNF595, ITSN2, MAP3K15, PER2, RP11-339B9.1, CFAP92,
COA6, FAM194C, KLC3, TIMM17B, C9orf43, SH2D3C, HELB, SFXN2, PYGM, RP11-179A10.2, LLPH, RP11-483G21.3, CHIAP2, ZNF571, RPS13, AGGF1P8, UXT, SUZ12P1, LRAT, FGGY, IGHJ6, PRDM15, ZNF562, PALB2, RP11-452D2.2,
RHD, RP11-345J4.6, UBE2D3P2, BBIP1, RP11-114F3.2, CCT6B, VPS29, ZNF382, XXBAC-BCX105G6.12, C2orf92, KCNB1, RP5-1000K24.2, CHURC1-FNTB, KRT18P41, RPS18P12, RP11-727F15.14, MPLKIP, AIPL1, GOLGA2P5, RP11-613M5.2, RP11-289I10.2, APOBEC3D, TRIM73, IGLC5, GPN1,
LETMD1, PRSS55, RP11-192C21.1, GTPBP10, ZNF121, HRG, RAD51D, MGAT4EP, NUGGC, SMIM10L1, FMO3, CYB5R5, RPP30, RP11-345P4.6, BORCS8, BLOC1S5, NDUFA9, SHISA9, RP11-566K19.12, TRMT10B, ANKRD49, ELOCP33, UQCRHL, SLC47A2, GSG1

Transcription factor: ZNF585A (zinc finger protein 585A)
